GO term: sulfotransferase activity
Species: Danio rerio
Database: Gene Ontology annotations
Description: Catalysis of the transfer of a sulfate group from 3'-phosphoadenosine 5'-phosphosulfate to the hydroxyl group of an acceptor, producing the sulfated derivative and 3'-phosphoadenosine 5'-phosphate.
Identifier: GO:0008146
Synonyms: sulphotransferase activity
Parent terms: is a transferase activity, transferring sulphur-containing groups
Child terms with annotated genes: N-acetylglucosamine 6-O-sulfotransferase activity (6); aryl sulfotransferase activity (4); estrone sulfotransferase activity (1); protein-tyrosine sulfotransferase activity (1); galactose 3-O-sulfotransferase activity (5); proteoglycan sulfotransferase activity (21)
Aspect: molecular function
Evidence codes: IBA biological aspect of ancestor; IDA direct assay; IEA electronic annotation; ISS sequence or structural similarity

Genes annotated directly (8):
- sult3st1 (sulfotransferase family 3, cytosolic sulfotransferase 1): enables, IDA PMID:18644423; IDA PMID:19995333; IEA; IBA
- sult1st9 (sulfotransferase family 1, cytosolic sulfotransferase 9): enables, IDA PMID:22360938; IEA
- sult1st2 (sulfotransferase family 1, cytosolic sulfotransferase 2): enables, IDA PMID:12755695; IEA
- sult1st7 (sulfotransferase family 1, cytosolic sulfotransferase 7): enables, IDA PMID:18632167; IEA
- wscd2 (WSC domain sialate O sulfotransferase 2): enables, IEA; ISS
- sult1st3 (sulfotransferase family 1, cytosolic sulfotransferase 3): enables, IDA PMID:12745256; IEA
- sult3st2 (sulfotransferase family 3, cytosolic sulfotransferase 2): enables, IDA PMID:18644423; IEA; IBA
- hs6st3b (heparan sulfate 6-O-sulfotransferase 3b): enables, IDA PMID:28103688; IEA

Genes annotated directly: enables, IEA (32):
chst1 chst12b.6 chst15a chst15b chst2a chst2b chst3a chst7 chst8 dselb hs2st1b hs3st1 hs3st1l1 hs3st3b1a hs3st4 hs6st1a hs6st1b hs6st2 hs6st3a ndst1a ndst1b ndst2a ndst2b ndst3 si:ch211-216b21.2
si:ch211-269c21.2 si:ch73-62b13.1 si:dkey-121b10.7 sult1st4 sult4a1 wscd1a wscd1b

Genes annotated directly: enables, IEA; IBA (10):
chst10, chst11, chst12a, chst12b.3, chst12b.4, chst12b.5, chst13, chst14, sult3st5, usta

Further genes annotated to more specific terms (6):
gal3st1a, gal3st1b, gal3st2, gal3st3, gal3st4, tpst1
